Organism: Mus musculus
Source: Alliance of Genome Resources curated wild-type expression
Aspect: anatomical structure
Further genes annotated only to more specific terms: 533

Genes expressed here (5):
- Sall1 (spalt like transcription factor 1): (TS20, immunohistochemistry) PMID:23825698
- Ar (androgen receptor): (TS25, immunohistochemistry) PMID:11735006
- Wnt4 (WNT family member 4): (TS22, RNA in situ) PMID:26721931
- Wnt5a (WNT family member 5A): (TS22, RNA in situ) PMID:26721931
- Pbx1 (pre B cell leukemia homeobox 1): (TS22, immunohistochemistry) PMID:11118899

Structure: reproductive system mesenchyme
Identifier: EMAPA:35728
Parent terms: is a embryo mesenchyme; part of reproductive system
Child terms with annotated genes: mesonephros mesenchyme (183); gonadal mesenchyme (22); female reproductive system mesenchyme (293); male reproductive system mesenchyme (381); genital tubercle mesenchyme (107)
